HuGE Navigator Gene-Phenotype Associations
Organism: Homo sapiens
Source: Harmonizome
Gene-phenotype associations extracted from published GWAS by automated text-mining

DEFB1, IL10, IL12B, IL1B, IL6, TLR4 (Corneal Ulcer)
HLA-B, IL1A, IL1B, IL1RN, NOD2, CCN4 (Spondylitis)
IL10, IL12B, IL1B, IL6 (Eye Infections, Bacterial)
GSTM1, GSTP1, GSTT1, NOG (Esophageal Atresia)
CTLA4, IL18, KHDC3L, NLRP7, PDCD1, TP53 (Hydatidiform Mole; OMIM mapping confirmed by DO. [SN]. (Human Disease Ontology, DOID_3590))
HLA-DQB1, IFNG, IL10, IL6, TNF (Picornaviridae Infections)
BTD (Biotinidase Deficiency; A multiple carboxylase deficiency that involves a deficiency in biotinidase. (Human Disease Ontology, DOID_856))
TGFB1 (Gestational Trophoblastic Neoplasms)
G6PD, GSTM1, GSTT1, HMOX1, SLCO1B1, UGT1A1 (Jaundice, Neonatal)
PRF1 (Lymphoma, Large-Cell, Ki-1)
BRAF, KRAS (Sebaceous Gland Neoplasms)
MBL2, SP110, TLR2 (Tuberculosis, Lymph Node)
PTCH1 (Basal Cell Nevus Syndrome; OMIM mapping confirmed by DO. [SN]. (Human Disease Ontology, DOID_2512))
CRLF2, FLG, IL7R, TSLP (Kaposi Varicelliform Eruption)
CTSC, HLA-DRB1 (Papillon-Lefevre Disease; OMIM mapping confirmed by DO. [SN]. (Human Disease Ontology, DOID_3389))
CTLA4, HLA-G, MBL2 (Deltaretrovirus Infections)
IFNG, SUFU (Enterobacteriaceae Infections)
NLRP3 (Vulvar Vestibulitis)
MMP3, TNF (Vasculitis, Central Nervous System)
HNRNPU, MBD5, PAFAH1B1 (Foot Deformities, Congenital)
KCNE3 (Paralyses, Familial Periodic)
HLA-A, HLA-C, HLA-DQB1, HLA-DRB1, TNFRSF1A, TRAF3IP2 (Pericarditis; A pericardium disease that is characterized by an inflammation of the pericardium and has_symptom chest pain. (Human Disease Ontology, DOID_1787))
HLA-DRB1 (Uveoparotid Fever)
CYP2D6, DRD2 (Neuroleptic Malignant Syndrome)
PTGS2 (Keratoacanthoma)
APOE, TP53 (Carotid Artery Thrombosis)
ATN1, JPH3, TBP (Myoclonic Cerebellar Dyssynergia; OMIM mapping confirmed by DO. [SN]. (Human Disease Ontology, DOID_12707))
OPN4 (Adie Syndrome; A syndrome that is a neurological disorder affecting the pupil of the eye and the autonomic nervous system. It is characterized by one eye with a pupil that is larger than normal and constricts slowly in bright light (tonic pupil), along with the absence of deep tendon reflexes, usually in the Achilles tendon. (Human Disease Ontology, DOID_11549))
JAK2, SF3B1, TGFB1, TMPRSS6, TNF (Anemia, Refractory)
COL7A1, MMP1 (Epidermolysis Bullosa)
